Astrocyte, Hippocampus
Homo sapiens, CellMarker 2.0

Cell Ontology: CL:0000127
Papers: Decoding the development of the human hippocampus. Nature 2020 (PMID 31942070) | Transcriptomic analysis to identify genes associated with selective hippocampal vulnerability in Alzheimer's disease. Nature communications 2021 (PMID 33875655)
Tissue: Hippocampus
Condition: normal

Marker genes (4):
- AQP4 (aquaporin 4): experiment (PMID 31942070)
- GFAP (glial fibrillary acidic protein): experiment (PMID 31942070, 33875655)
- S100B (S100 calcium binding protein B): experiment (PMID 31942070)
- ΑTP1A2: experiment (PMID 31942070)
